Organism: Homo sapiens
Source: PTMsigDB
Category: kinase substrate sites curated by PhosphoSitePlus

Substrates and sites (4):
- EIF4E (eukaryotic translation initiation factor 4E): S209
- PLEC (plectin): S4642
- SFPQ (splicing factor proline and glutamine rich): S283; S8
- SPRY2 (sprouty RTK signaling antagonist 2): S112; S121

Kinase: Mnk2/MKNK2
